Organism: Xenopus tropicalis
Source: Gene Ontology annotations
Aspect: biological process
Evidence codes: IBA biological aspect of ancestor

Genes annotated directly (1):
- lrrc4 (leucine rich repeat containing 4): involved in, IBA

GO term: postsynaptic density protein 95 clustering
The clustering process in which postsynaptic density protein 95 (PSD-95) molecules are localized to distinct domains in the cell membrane. PSD-95 is mostly located in the post synaptic density of neurons, and is involved in anchoring synaptic proteins.
Identifier: GO:0097119
Synonyms: Dlg4 clustering; post-synaptic density protein 95 clustering; PSD-95 clustering
Parent terms: is a protein localization to membrane; part of postsynaptic membrane organization; part of postsynaptic density organization
